complete lethality throughout fetal growth and development
Mus musculus (genes given as human orthologs), Harmonizome dataset MPO Gene-Phenotype Associations

death of all organisms of a given genotype in a population between the completion of organogenesis and birth (Mus: E14 to approximately E18.5) (Mammalian Phenotype Ontology, MP_0011099)

Link: http://www.informatics.jax.org/searches/Phat.cgi?id=MP:0011099
Set type: phenotype
Association: gene-phenotype associations from phenotyping studies of knockout mice
Measurement: association by various assays depending on phenotype

Genes (185):
ADGRA2, ADGRL2, ADM, AMBRA1, APAF1, ARIH2, ASXL1, ATE1, ATMIN, B9D1, BLM, BMPR2, BRD1, C1GALT1, CACNA1C, CALCRL, CALR, CBFB, CITED2, COL4A1, COL4A2, CR1L, CRKL, CTBP2, CUL7,
DICER1, DNMT3B, E2F3, ELAVL1, EPAS1, EPO, EPOR, FES, FGFR1, FLNA, FLVCR1, FOXF1, FOXM1, FOXP1, FRAS1, FUZ, GAB1, GABPA, GATA1, GATA4, GBE1, GFI1B, GJB2, GLRX3, GRHL2,
GRK2, GSK3B, GSN, HGF, HHEX, HOXA13, HS6ST1, IFT38, IKBKB, IKZF1, IL6ST, INSM1, INTU, ITGB1, JAK2, JARID2, JUN, JUP, KAT6A, KIDINS220, KIT, KITLG, KLF1, KLF2, KLF3,
KMT2A, LAMA5, LHX2, LIG1, LIG4, LSR, LY6E, MAB21L2, MAP3K4, MAPK14, MCM4, MECOM, MED31, MEGF8, MEIS1, MEN1, MET, MFN2, MKS1, MORF4L1, MRTFB, MTF1, MTHFD2, MYB, MYH10,
MYL2, NCOA6, NCOR1, NCOR2, NF1, NFAT5, NFATC1, NOG, NPM1, NPRL3, OSR1, PAK1IP1, PALLD, PAM, PARVA, PAX3, PBRM1, PBX1, PDE2A, PHOX2B, PITX2, PKD1, PKD1L1, PKD2, PKNOX1,
PLVAP, POU2F1, PROS1, PROX1, PSEN1, RAF1, RAMP2, RASA3, RB1, RB1CC1, RELA, RICTOR, RNF4, RUNX1, RUNX2, RXRA, RYR1, S1PR1, SEC24B, SEL1L, SENP1, SERPINC1, SHOX2, SLC20A1, SMN1,
SOX18, SOX4, SPEN, SPI1, SPTAN1, SPTBN1, STAG1, STIM1, STK11, TAB1, TACC3, TBK1, TBX2, TBX3, TCEA1, TCTN1, TGFBR3, THOC1, TIE1, TMEM231, TMOD3, TRIM71, TSC2, TULP3, UBC,
UBE4B, VEGFA, VEGFC, VEZF1, WDR19, WT1, XRCC4, YBX1, ZBTB7A, ZFPM2
